sh3gl2
Homo sapiens, Harmonizome dataset GeneRIF Biological Term Annotations

SH3-domain GRB2-like 2.  (NCBI Entrez Gene Database, 6456)

Set type: biological term
Association: gene-biological term associations from literature-supported statements describing functions of genes
Measurement: association by literature curation

Genes (7):
CDC25A, CDKN2A, EGFR, MAP2K1, MAPK3, MIR330, SH3GL2
